Phenotype: resistance to chemicals: increased (Natamycin)
Species: Nakaseomyces glabratus CBS 138
Database: Candida Genome Database phenotype annotations
Parent terms: is a resistance to chemicals: increased

Genes whose perturbation gives this phenotype (1):
- ERG6 (sterol 24-C-methyltransferase): null, haploid, classical genetics PMID:36047961
